Set: PMC10744776__F4
Species: Homo sapiens
Database: Harmonizome dataset PFOCR Pathway Figure Associations 2024
Description: Anticancer properties of glycyrrhizinic acid in cervical cancer models (Pathway Figure Optical Character Recognition, )
Study: PMC10744776
Link: https://pfocr.wikipathways.org/figures/PMC10744776__F4.html
Set type: pathway
Association: protein-pathway associations extracted from figures in published literature
Measurement: association by literature curation

Genes (8):
- BAD (BCL2 associated agonist of cell death)
- BAX (BCL2 associated X, apoptosis regulator)
- BCL2 (BCL2 apoptosis regulator)
- CCND1 (cyclin D1)
- FADD (Fas associated via death domain)
- HES1 (hes family bHLH transcription factor 1)
- HMGB1 (high mobility group box 1)
- PDC (phosducin)
